# regulation of canonical Wnt signaling pathway (GO:0060828)

Organism: Homo sapiens
Source: miEAA, GO Annotations indirect mature

microRNAs (602):
hsa-miR-200c-5p, hsa-miR-570-5p, hsa-miR-10a-3p, hsa-miR-6722-3p, hsa-miR-302b-5p, hsa-miR-3689a-3p, hsa-miR-92b-3p, hsa-miR-130b-3p, hsa-miR-485-5p, hsa-miR-569, hsa-miR-3151-5p, hsa-miR-655-3p, hsa-miR-5699-3p, hsa-miR-339-5p, hsa-miR-3912-3p, hsa-miR-761, hsa-miR-190a-3p, hsa-miR-4271, hsa-miR-6778-3p, hsa-miR-5002-5p, hsa-miR-93-3p, hsa-miR-605-3p, hsa-miR-216a-3p, hsa-miR-4753-3p, hsa-miR-149-5p,
hsa-miR-3190-5p, hsa-miR-520a-3p, hsa-miR-505-3p, hsa-miR-5001-5p, hsa-miR-4498, hsa-miR-1293, hsa-miR-29b-1-5p, hsa-miR-4492, hsa-miR-548au-3p, hsa-miR-1277-5p, hsa-miR-3928-3p, hsa-miR-1252-5p, hsa-miR-6130, hsa-miR-6888-5p, hsa-miR-4435, hsa-miR-1271-5p, hsa-miR-548ah-3p, hsa-miR-548m, hsa-miR-4500, hsa-miR-4489, hsa-miR-766-3p, hsa-miR-5582-5p, hsa-miR-451b, hsa-miR-185-3p, hsa-miR-363-3p,
hsa-miR-30b-3p, hsa-miR-4447, hsa-miR-4645-5p, hsa-miR-4656, hsa-miR-1-3p, hsa-miR-4740-3p, hsa-miR-4739, hsa-miR-6855-3p, hsa-miR-548an, hsa-miR-4644, hsa-miR-4528, hsa-miR-3973, hsa-miR-34b-5p, hsa-miR-5011-5p, hsa-miR-4439, hsa-miR-491-5p, hsa-miR-526b-5p, hsa-let-7f-5p, hsa-miR-7703, hsa-miR-5689, hsa-miR-651-3p, hsa-miR-5010-3p, hsa-miR-1296-3p, hsa-miR-4736, hsa-miR-4436b-3p,
hsa-miR-493-3p, hsa-miR-4480, hsa-miR-378a-3p, hsa-miR-876-3p, hsa-miR-4311, hsa-miR-889-3p, hsa-miR-363-5p, hsa-miR-2467-3p, hsa-miR-7-2-3p, hsa-miR-302c-3p, hsa-miR-6862-5p, hsa-miR-186-3p, hsa-miR-1285-3p, hsa-miR-520h, hsa-miR-3667-5p, hsa-miR-4795-5p, hsa-miR-449c-5p, hsa-miR-548aa, hsa-miR-6133, hsa-miR-575, hsa-miR-760, hsa-miR-6752-3p, hsa-miR-3156-3p, hsa-miR-6871-5p, hsa-miR-6090,
hsa-miR-3689c, hsa-miR-34b-3p, hsa-miR-762, hsa-miR-29c-3p, hsa-miR-493-5p, hsa-miR-3136-3p, hsa-miR-101-3p, hsa-miR-149-3p, hsa-miR-562, hsa-miR-3122, hsa-miR-6893-5p, hsa-let-7i-5p, hsa-miR-6801-3p, hsa-miR-6762-3p, hsa-miR-6824-5p, hsa-miR-4775, hsa-miR-15a-5p, hsa-miR-215-5p, hsa-miR-5591-5p, hsa-miR-6766-5p, hsa-miR-29a-3p, hsa-miR-223-5p, hsa-miR-29b-3p, hsa-miR-664a-3p, hsa-miR-548x-3p,
hsa-miR-4684-5p, hsa-miR-6751-3p, hsa-miR-7-1-3p, hsa-miR-511-3p, hsa-miR-3924, hsa-miR-6833-3p, hsa-miR-7108-3p, hsa-miR-6860, hsa-miR-765, hsa-miR-635, hsa-miR-27a-3p, hsa-miR-3689b-3p, hsa-miR-3680-3p, hsa-miR-6783-5p, hsa-miR-4755-3p, hsa-let-7c-5p, hsa-miR-1909-3p, hsa-miR-4533, hsa-miR-551b-5p, hsa-miR-4756-5p, hsa-miR-30a-5p, hsa-miR-6810-3p, hsa-miR-6835-5p, hsa-miR-499b-5p, hsa-miR-3915,
hsa-miR-4283, hsa-miR-550a-3p, hsa-miR-365a-5p, hsa-miR-6081, hsa-miR-6720-5p, hsa-miR-1304-3p, hsa-miR-548j-3p, hsa-miR-4673, hsa-miR-4257, hsa-miR-26b-5p, hsa-miR-98-5p, hsa-miR-298, hsa-miR-3187-5p, hsa-miR-3130-3p, hsa-miR-4433a-3p, hsa-miR-1207-3p, hsa-miR-124-3p, hsa-miR-4650-3p, hsa-miR-4722-5p, hsa-miR-3184-3p, hsa-miR-486-3p, hsa-miR-302d-3p, hsa-miR-130b-5p, hsa-miR-320a-3p, hsa-miR-96-3p,
hsa-miR-920, hsa-miR-2110, hsa-miR-30c-5p, hsa-miR-612, hsa-miR-431-5p, hsa-miR-627-3p, hsa-miR-548ac, hsa-miR-766-5p, hsa-miR-6751-5p, hsa-miR-18a-5p, hsa-miR-410-3p, hsa-miR-646, hsa-miR-181a-5p, hsa-miR-4747-5p, hsa-miR-876-5p, hsa-miR-1913, hsa-miR-4663, hsa-miR-2681-3p, hsa-miR-454-3p, hsa-miR-3974, hsa-miR-3943, hsa-miR-935, hsa-miR-8085, hsa-miR-1260b, hsa-miR-4784,
hsa-miR-4496, hsa-miR-5196-3p, hsa-miR-6735-5p, hsa-miR-642b-3p, hsa-miR-548z, hsa-miR-6809-3p, hsa-miR-4746-3p, hsa-miR-4793-3p, hsa-miR-3714, hsa-miR-26a-5p, hsa-miR-6805-5p, hsa-miR-3143, hsa-miR-1207-5p, hsa-miR-501-5p, hsa-miR-591, hsa-miR-4458, hsa-miR-6731-5p, hsa-miR-6129, hsa-miR-7974, hsa-miR-6857-3p, hsa-miR-6499-3p, hsa-miR-4757-5p, hsa-miR-4676-5p, hsa-miR-6776-5p, hsa-miR-214-3p,
hsa-miR-6803-5p, hsa-miR-6836-5p, hsa-miR-4438, hsa-miR-4477a, hsa-miR-323a-5p, hsa-miR-3115, hsa-miR-615-3p, hsa-miR-302b-3p, hsa-miR-3187-3p, hsa-miR-329-3p, hsa-miR-5571-3p, hsa-miR-624-5p, hsa-miR-3927-3p, hsa-miR-588, hsa-miR-4300, hsa-miR-146b-3p, hsa-miR-297, hsa-miR-1233-5p, hsa-miR-6827-5p, hsa-miR-4733-5p, hsa-miR-548s, hsa-miR-548ay-3p, hsa-miR-6832-5p, hsa-miR-532-3p, hsa-miR-9-5p,
hsa-miR-4709-5p, hsa-miR-6890-3p, hsa-miR-96-5p, hsa-miR-219a-5p, hsa-miR-155-5p, hsa-miR-495-3p, hsa-miR-6780b-5p, hsa-miR-4425, hsa-miR-4514, hsa-miR-4772-3p, hsa-miR-6736-3p, hsa-miR-548d-3p, hsa-miR-302e, hsa-miR-361-3p, hsa-miR-6726-5p, hsa-miR-6759-5p, hsa-miR-6758-5p, hsa-let-7d-5p, hsa-miR-3681-3p, hsa-miR-4635, hsa-miR-6742-5p, hsa-miR-6165, hsa-miR-16-5p, hsa-miR-4722-3p, hsa-miR-4768-5p,
hsa-miR-6808-5p, hsa-miR-3619-5p, hsa-miR-7151-3p, hsa-miR-3120-3p, hsa-miR-4728-5p, hsa-miR-6771-3p, hsa-miR-5692a, hsa-miR-4654, hsa-miR-4707-5p, hsa-miR-374c-5p, hsa-miR-548ba, hsa-miR-134-3p, hsa-miR-301b-3p, hsa-miR-543, hsa-miR-6818-5p, hsa-miR-1260a, hsa-miR-4306, hsa-miR-6878-5p, hsa-miR-365b-5p, hsa-miR-3926, hsa-miR-4693-3p, hsa-miR-520d-3p, hsa-miR-6760-5p, hsa-miR-6794-5p, hsa-let-7e-5p,
hsa-let-7b-5p, hsa-let-7a-5p, hsa-miR-302d-5p, hsa-miR-6867-5p, hsa-miR-8485, hsa-miR-582-3p, hsa-miR-656-3p, hsa-miR-4632-5p, hsa-miR-483-5p, hsa-miR-4768-3p, hsa-miR-4296, hsa-miR-520b-3p, hsa-miR-1303, hsa-miR-5579-3p, hsa-miR-6883-5p, hsa-miR-302a-3p, hsa-miR-922, hsa-miR-548bb-3p, hsa-miR-3613-3p, hsa-miR-5008-5p, hsa-miR-4692, hsa-miR-6768-5p, hsa-miR-4325, hsa-miR-3120-5p, hsa-miR-642a-3p,
hsa-miR-3140-3p, hsa-miR-4441, hsa-miR-4510, hsa-miR-4668-3p, hsa-miR-939-3p, hsa-miR-372-3p, hsa-miR-4701-5p, hsa-miR-375-3p, hsa-miR-19b-3p, hsa-miR-30c-1-3p, hsa-miR-497-5p, hsa-miR-548h-3p, hsa-miR-7843-5p, hsa-miR-6787-3p, hsa-miR-4729, hsa-miR-129-5p, hsa-miR-6878-3p, hsa-miR-5787, hsa-miR-4483, hsa-miR-519b-3p, hsa-miR-767-5p, hsa-miR-1224-3p, hsa-miR-665, hsa-miR-4715-5p, hsa-miR-5589-5p,
hsa-miR-183-5p, hsa-miR-371b-5p, hsa-miR-30c-2-3p, hsa-miR-130a-3p, hsa-miR-301a-3p, hsa-miR-3679-3p, hsa-miR-373-3p, hsa-miR-887-5p, hsa-miR-3127-3p, hsa-miR-1273h-5p, hsa-miR-6845-5p, hsa-miR-1231, hsa-miR-590-3p, hsa-miR-4648, hsa-miR-30d-5p, hsa-miR-519c-3p, hsa-miR-7153-3p, hsa-miR-125b-5p, hsa-miR-3199, hsa-miR-653-5p, hsa-miR-6847-5p, hsa-miR-195-5p, hsa-miR-6745, hsa-miR-7112-3p, hsa-miR-4513,
hsa-miR-6873-5p, hsa-miR-544a, hsa-miR-3149, hsa-miR-4769-5p, hsa-miR-5000-5p, hsa-miR-122-3p, hsa-miR-3945, hsa-miR-769-5p, hsa-miR-6879-5p, hsa-miR-4735-5p, hsa-miR-520c-3p, hsa-miR-873-5p, hsa-miR-4497, hsa-miR-5700, hsa-miR-450a-1-3p, hsa-miR-7106-5p, hsa-miR-2682-5p, hsa-miR-1264, hsa-miR-6734-3p, hsa-miR-3667-3p, hsa-miR-548at-3p, hsa-miR-548aj-3p, hsa-miR-6778-5p, hsa-miR-100-5p, hsa-miR-299-3p,
hsa-miR-5589-3p, hsa-miR-188-3p, hsa-miR-1225-3p, hsa-miR-6856-5p, hsa-let-7g-5p, hsa-miR-6849-3p, hsa-miR-554, hsa-miR-6761-5p, hsa-miR-4763-3p, hsa-miR-30e-5p, hsa-miR-4530, hsa-miR-4511, hsa-miR-4747-3p, hsa-miR-3136-5p, hsa-miR-548b-3p, hsa-miR-4793-5p, hsa-miR-8052, hsa-miR-32-5p, hsa-miR-3914, hsa-miR-6842-5p, hsa-miR-196a-3p, hsa-miR-421, hsa-miR-574-5p, hsa-miR-6858-3p, hsa-miR-508-5p,
hsa-miR-6512-5p, hsa-miR-4476, hsa-miR-4472, hsa-miR-6132, hsa-miR-4795-3p, hsa-miR-147b-3p, hsa-miR-6876-5p, hsa-miR-548c-3p, hsa-miR-4421, hsa-miR-582-5p, hsa-miR-4428, hsa-miR-5688, hsa-miR-30b-5p, hsa-miR-34c-3p, hsa-miR-1276, hsa-miR-484, hsa-miR-520g-3p, hsa-miR-6501-3p, hsa-miR-500a-5p, hsa-miR-599, hsa-miR-6515-3p, hsa-miR-6716-5p, hsa-miR-744-5p, hsa-miR-4790-3p, hsa-miR-548am-3p,
hsa-miR-548as-3p, hsa-miR-589-3p, hsa-miR-373-5p, hsa-miR-3148, hsa-miR-6807-5p, hsa-miR-197-3p, hsa-miR-4778-3p, hsa-miR-6752-5p, hsa-miR-6513-5p, hsa-miR-324-3p, hsa-miR-7110-5p, hsa-miR-4732-3p, hsa-miR-8068, hsa-miR-1236-3p, hsa-miR-4711-5p, hsa-miR-7977, hsa-miR-6738-3p, hsa-miR-6877-5p, hsa-miR-147a, hsa-miR-205-5p, hsa-miR-3622b-5p, hsa-miR-1306-5p, hsa-miR-4259, hsa-miR-3913-5p, hsa-miR-92a-3p,
hsa-miR-6774-5p, hsa-miR-6744-3p, hsa-miR-3180-5p, hsa-miR-1233-3p, hsa-miR-542-3p, hsa-miR-4796-3p, hsa-miR-331-3p, hsa-miR-299-5p, hsa-miR-1976, hsa-miR-6127, hsa-miR-940, hsa-miR-6780a-5p, hsa-miR-5089-5p, hsa-miR-92a-2-5p, hsa-miR-548aq-3p, hsa-miR-6074, hsa-miR-10a-5p, hsa-miR-450b-5p, hsa-miR-542-5p, hsa-miR-548ag, hsa-miR-6788-5p, hsa-miR-1178-5p, hsa-miR-1227-3p, hsa-miR-6785-5p, hsa-miR-372-5p,
hsa-miR-4672, hsa-miR-6831-5p, hsa-miR-4762-5p, hsa-miR-192-5p, hsa-miR-4643, hsa-miR-5197-5p, hsa-miR-335-5p, hsa-miR-943, hsa-miR-5196-5p, hsa-miR-4536-5p, hsa-miR-520e-3p, hsa-miR-6727-3p, hsa-miR-6779-5p, hsa-miR-548t-3p, hsa-miR-6755-5p, hsa-miR-625-5p, hsa-miR-557, hsa-miR-6756-5p, hsa-miR-15b-5p, hsa-miR-4265, hsa-miR-193b-3p, hsa-miR-5189-5p, hsa-miR-128-3p, hsa-miR-6889-3p, hsa-miR-19a-3p,
hsa-miR-7150, hsa-miR-6825-5p, hsa-miR-6830-5p, hsa-miR-126-5p, hsa-miR-193b-5p, hsa-miR-6756-3p, hsa-miR-6721-5p, hsa-miR-296-3p, hsa-miR-4669, hsa-miR-519a-3p, hsa-miR-153-3p, hsa-miR-184, hsa-miR-6510-5p, hsa-miR-362-3p, hsa-miR-1249-5p, hsa-miR-6796-5p, hsa-miR-6781-5p, hsa-miR-4446-3p, hsa-miR-455-3p, hsa-miR-4725-3p, hsa-miR-3167, hsa-miR-448, hsa-miR-3651, hsa-miR-425-3p, hsa-miR-6845-3p,
hsa-miR-3666, hsa-miR-4696, hsa-miR-4773, hsa-miR-1321, hsa-miR-4505, hsa-miR-145-5p, hsa-miR-6885-3p, hsa-miR-3658, hsa-miR-6747-3p, hsa-miR-6762-5p, hsa-miR-4662a-5p, hsa-miR-21-5p, hsa-miR-3150b-3p, hsa-miR-4687-3p, hsa-miR-548ai, hsa-miR-376c-3p, hsa-miR-25-3p, hsa-miR-548ae-3p, hsa-miR-4295, hsa-miR-367-3p, hsa-miR-1199-5p, hsa-miR-616-5p, hsa-miR-4252, hsa-miR-6512-3p, hsa-miR-4279,
hsa-miR-6797-5p, hsa-miR-3675-3p, hsa-miR-185-5p, hsa-miR-142-3p, hsa-miR-567, hsa-miR-4272, hsa-miR-2116-3p, hsa-miR-583, hsa-miR-371a-5p, hsa-miR-4707-3p, hsa-miR-3907, hsa-miR-4695-5p, hsa-miR-661, hsa-miR-3938, hsa-miR-6516-5p, hsa-miR-6884-5p, hsa-miR-4637, hsa-miR-548ap-3p, hsa-miR-507, hsa-miR-4322, hsa-miR-17-5p, hsa-miR-411-5p, hsa-miR-4716-3p, hsa-miR-4253, hsa-miR-7155-3p,
hsa-miR-3937, hsa-miR-27b-3p
